E2F-enabled inhibition of pre-replication complex formation
Homo sapiens, miEAA, miRPathDB Reactome mature

microRNAs (9):
hsa-miR-6729-5p hsa-miR-99a-5p hsa-miR-4649-5p hsa-miR-6829-5p hsa-miR-193b-3p hsa-miR-100-5p hsa-miR-92a-3p hsa-miR-3652 hsa-miR-4430
